lens
Homo sapiens, Harmonizome dataset GeneRIF Biological Term Annotations

A highly transparent biconvex lens-shaped or nearly spherical body in the eye that focuses light rays (as upon the retina). (BRENDA Tissue and Enzyme Source Ontology, BTO_0000723)

Set type: biological term
Association: gene-biological term associations from literature-supported statements describing functions of genes
Measurement: association by literature curation

Genes (125):
- ATP2B1 (ATPase plasma membrane Ca2+ transporting 1)
- ATP2B4 (ATPase plasma membrane Ca2+ transporting 4)
- GREM1 (gremlin 1, DAN family BMP antagonist)
- TGFBR1 (transforming growth factor beta receptor 1)
- EPAS1 (endothelial PAS domain protein 1)
- NHS (NHS actin remodeling regulator)
- NPR2 (natriuretic peptide receptor 2)
- RB1 (RB transcriptional corepressor 1)
- NPPC (natriuretic peptide C)
- MSRB1 (methionine sulfoxide reductase B1)
- TDRD7 (tudor domain containing 7)
- PRDX3 (peroxiredoxin 3)
- ADAMTS10 (ADAM metallopeptidase with thrombospondin type 1 motif 10)
- CCN2 (cellular communication network factor 2)
- PCNA (proliferating cell nuclear antigen)
- E2F5 (E2F transcription factor 5)
- TGFB1 (transforming growth factor beta 1)
- EFNA5 (ephrin A5)
- E2F1 (E2F transcription factor 1)
- NFKB1 (nuclear factor kappa B subunit 1)
- MBNL1 (muscleblind like splicing regulator 1)
- SLC23A1 (solute carrier family 23 member 1)
- PLA2G4A (phospholipase A2 group IVA)
- CHMP4B (charged multivesicular body protein 4B)
- APP (amyloid beta precursor protein)
- TGFB3 (transforming growth factor beta 3)
- CRYBA1 (crystallin beta A1)
- DNASE2B (deoxyribonuclease 2 beta)
- MIR184 (microRNA 184)
- SOD2 (superoxide dismutase 2)
- FRS2 (fibroblast growth factor receptor substrate 2)
- VIM (vimentin)
- ANKRD13A (ankyrin repeat domain 13A)
- NEWENTRY
- BMP4 (bone morphogenetic protein 4)
- CRYBB2 (crystallin beta B2)
- VEGFA (vascular endothelial growth factor A)
- GDF15 (growth differentiation factor 15)
- BFSP2 (beaded filament structural protein 2)
- PSIP1 (PC4 and SRSF1 interacting protein 1)
- PROX1 (prospero homeobox 1)
- XDH (xanthine dehydrogenase)
- EPHA2 (EPH receptor A2)
- NPR1 (natriuretic peptide receptor 1)
- SIRT1 (sirtuin 1)
- CRYGD (crystallin gamma D)
- KEAP1 (kelch like ECH associated protein 1)
- NFE2L2 (NFE2 like bZIP transcription factor 2)
- MGST1 (microsomal glutathione S-transferase 1)
- AQP5 (aquaporin 5)
- BCL2 (BCL2 apoptosis regulator)
- LGSN (lengsin, lens protein with glutamine synthetase domain)
- MMP2 (matrix metallopeptidase 2)
- FAS (Fas cell surface death receptor)
- ALDH1A1 (aldehyde dehydrogenase 1 family member A1)
- MIR204 (microRNA 204)
- FZR1 (fizzy and cell division cycle 20 related 1)
- ITGB1 (integrin subunit beta 1)
- NOS2 (nitric oxide synthase 2)
- CRYGC (crystallin gamma C)
- KCNN4 (potassium calcium-activated channel subfamily N member 4)
- CYP4V2 (cytochrome P450 family 4 subfamily V member 2)
- FGF2 (fibroblast growth factor 2)
- NPR3 (natriuretic peptide receptor 3)
- GLO1 (glyoxalase I)
- HSPB2 (heat shock protein family B (small) member 2)
- ILK (integrin linked kinase)
- COL4A5 (collagen type IV alpha 5 chain)
- COL4A3 (collagen type IV alpha 3 chain)
- NPPB (natriuretic peptide B)
- APOE (apolipoprotein E)
- MAPK1 (mitogen-activated protein kinase 1)
- PRDX6 (peroxiredoxin 6)
- FYCO1 (FYVE and coiled-coil domain autophagy adaptor 1)
- FBN1 (fibrillin 1)
- PSMB5 (proteasome 20S subunit beta 5)
- CRYGS (crystallin gamma S)
- NPPA (natriuretic peptide A)
- SIGMAR1 (sigma receptor chaperone 1)
- MSRA (methionine sulfoxide reductase A)
- FPR1 (formyl peptide receptor 1)
- RELA (RELA proto-oncogene, NF-kB subunit)
- NXNL1 (nucleoredoxin like 1)
- HIF1A (hypoxia inducible factor 1 subunit alpha)
- GJA8 (gap junction protein alpha 8)
- TTR (transthyretin)
- TPM2 (tropomyosin 2)
- LTBP2 (latent transforming growth factor beta binding protein 2)
- BFSP1 (beaded filament structural protein 1)
- FOXE3 (forkhead box E3)
- AKR1B1 (aldo-keto reductase family 1 member B)
- TPM1 (tropomyosin 1)
- GJA1 (gap junction protein alpha 1)
- AREG (amphiregulin)
- TXN (thioredoxin)
- GCLC (glutamate-cysteine ligase catalytic subunit)
- COL4A4 (collagen type IV alpha 4 chain)
- AFP (alpha fetoprotein)
- JAM3 (junctional adhesion molecule 3)
- TGFBR2 (transforming growth factor beta receptor 2)
- BMP2 (bone morphogenetic protein 2)
- SLC16A12 (solute carrier family 16 member 12)
- PON1 (paraoxonase 1)
- TGFB2 (transforming growth factor beta 2)
- CRYBB1 (crystallin beta B1)
- SLC6A8 (solute carrier family 6 member 8)
- MEN1 (menin 1)
- MDM2 (MDM2 proto-oncogene)
- IVL (involucrin)
- COL4A1 (collagen type IV alpha 1 chain)
- HSF4 (heat shock transcription factor 4)
- SLC23A2 (solute carrier family 23 member 2)
- WNT3A (Wnt family member 3A)
- LACRT (lacritin)
- LOXL1 (lysyl oxidase like 1)
- CRYAA (crystallin alpha A)
- KMT2A (lysine methyltransferase 2A)
- CRYAB (crystallin alpha B)
- SERPINF1 (serpin family F member 1)
- SOX1 (SRY-box transcription factor 1)
- GJA3 (gap junction protein alpha 3)
- CRYL1 (crystallin lambda 1)
- IGF1 (insulin like growth factor 1)
- CAV1 (caveolin 1)
- TERT (telomerase reverse transcriptase)
